# double outlet right ventricle

Organism: Rattus norvegicus
Source: Rat Genome Database disease ontology annotations
Evidence codes: ISO sequence orthology; ISS sequence or structural similarity

Incomplete transposition of the great vessels in which both the AORTA and the PULMONARY ARTERY arise from the RIGHT VENTRICLE. The only outlet of the LEFT VENTRICLE is a large ventricular septal defect (VENTRICULAR SEPTAL DEFECTS or VSD). The various subtypes are classified by the location of the septal defect, such as subaortic, subpulmonary, or noncommitted.

Genes annotated directly (18):
- Cfc1 (cryptic, EGF-CFC family member 1): ISS from MouseDO
- Chd7 (chromodomain helicase DNA binding protein 7): ISO from ClinVar PMID:16155193
- Dll4 (delta like canonical Notch ligand 4): susceptibility, ISO PMID:34859965
- Dnaaf1 (dynein, axonemal, assembly factor 1): ISO from ClinVar PMID:16199547
- Dnaaf11 (dynein axonemal assembly factor 11): ISO from ClinVar PMID:20301301
- Ece1 (endothelin converting enzyme 1): ISS from MouseDO
- Gdf1 (growth differentiation factor 1): ISO from CTD PMID:17924340
- Gria4 (glutamate ionotropic receptor AMPA type subunit 4): ISO from ClinVar PMID:25741868
- Isl1 (ISL LIM homeobox 1): ISO PMID:31484864
- Kmo (kynurenine 3-monooxygenase): ISO from ClinVar PMID:25741868
- Mycn (MYCN proto-oncogene, bHLH transcription factor): ISO from ClinVar PMID:25741868
- Pign (phosphatidylinositol glycan anchor biosynthesis, class N): ISO from ClinVar PMID:25741868
- Pkd1l1 (polycystin 1 like 1, transient receptor potential channel interacting): ISO from ClinVar PMID:25741868
- Scn2a (sodium voltage-gated channel alpha subunit 2): ISO from ClinVar PMID:25741868
- Setd5 (SET domain containing 5): ISO PMID:34050709
- Smad2 (SMAD family member 2): ISO from ClinVar PMID:25741868
- Yes1 (YES proto-oncogene 1, Src family tyrosine kinase): ISO from CTD PMID:24478334
- Zfpm2 (zinc finger protein, multitype 2): ISO from ClinVar PMID:25741868

Genes annotated directly: ISO from ClinVar (4):
- Celsr1 (cadherin, EGF LAG seven-pass G-type receptor 1)
- Cfap46 (cilia and flagella associated protein 46)
- Dnah6 (dynein, axonemal, heavy chain 6)
- Hecw2 (HECT, C2 and WW domain containing E3 ubiquitin protein ligase 2)

Further genes annotated to more specific terms (10):
- Tbx1 (T-box transcription factor 1)
- Supt16h (SPT16 homolog, facilitates chromatin remodeling subunit)
- Gata6 (GATA binding protein 6)
- Add1 (adducin 1)
- Tbx2 (T-box transcription factor 2)
- Tbl1xr1 (TBL1X/Y related 1)
- Nkx2-5 (NK2 homeobox 5)
- Nkx2-6 (NK2 homeobox 6)
- Gata4 (GATA binding protein 4)
- Foxh1 (forkhead box H1)

Identifier: DOID:6406
Synonyms: dextrotransposition of aorta; Double Outlet Right Ventricle, Noncommitted VSD; Double Outlet Right Ventricle, Subaortic VSD; Double Outlet Right Ventricle, Subpulmonary VSD; double outlet right ventricle with subpulmonary ventricular septal defect; Taussig Bing Anomaly
Parent terms: is a dextro-looped transposition of the great arteries; is a ventricular septal defect
Child terms with annotated genes: Conotruncal Cardiac Defects (10)
